REEP6 (Homo sapiens): relations recorded in MSigDB transcription factor motif sets

REEP6 has its expression controlled by CEBPA; CUX1; EBF2; LEF1; LMO2; OR5I1; REPIN1; RFX1; SP1; TFAP4.